Organism: Homo sapiens
Source: Enrichr library Rummagene signatures
Set type: gene sets mined from supplementary tables of open-access papers
Resource: https://rummagene.com/

Labelled up (12):
- BRCA1 (BRCA1 DNA repair associated)
- MAD2L1 (mitotic arrest deficient 2 like 1)
- MSH6 (mutS homolog 6)
- BLM (BLM RecQ like helicase)
- HSP90AA4P (heat shock protein 90 alpha family class A member 4, pseudogene)
- HSP90AA1 (heat shock protein 90 alpha family class A member 1)
- RAD1 (RAD1 checkpoint DNA exonuclease)
- CDK1 (cyclin dependent kinase 1)
- E2F3 (E2F transcription factor 3)
- BUB3 (BUB3 mitotic checkpoint protein)
- RAD54L (RAD54 like)
- CDC25B (cell division cycle 25B)

Gene list: PMC5752532-oncotarget-08-109436-s005.xlsx-Up-Clinical Cancer Research 1
Study: PMC5752532
